Organism: Drosophila melanogaster
Source: Alliance of Genome Resources disease annotations
Evidence codes: IEA electronic annotation

Associated genes (1):
- Zip71B (Zinc/iron regulated transporter-related protein 71B): implicated via orthology, IEA based on SLC39A14 (Hsa)

Further genes annotated to more specific terms (20):
Ae2, arr, Axn, CAH1, CG14969, CG8245, ClC-b, ClC-c, Dsor1, key, Lrrk, MAN1, Mitf, Plekhm1, Polr3B, Vha100-1, Vha100-2, Vha100-3, Vha100-4, Vha100-5

Disease: osteosclerosis
A bone remodeling disease that results in abnormal elevated bone density or mass.
Identifier: DOID:4254
Synonyms: osteoscleroses
Parent terms: is a bone remodeling disease
Child terms with annotated genes: hypomyelinating leukodystrophy 8 (1); craniodiaphyseal dysplasia (2); Worth syndrome (1); osteosclerotic metaphyseal dysplasia (1); Osteopoikilosis (1); osteopetrosis (15); melorheostosis (1); Camurati-Engelmann disease (1)
